aspartate metabolic process
Arabidopsis thaliana, Gene Ontology annotations

The chemical reactions and pathways involving aspartate, the anion derived from aspartic acid, 2-aminobutanedioic acid.

Identifier: GO:0006531
Synonyms: aspartate metabolism
Parent terms: is a amino acid metabolic process; is a dicarboxylic acid metabolic process
Child terms with annotated genes: 'de novo' NAD+ biosynthetic process from L-aspartate (2)
Aspect: biological process
Evidence codes: IEA electronic annotation; IMP mutant phenotype; ISS sequence or structural similarity; TAS traceable author statement

Genes annotated directly (5):
- AK3 (aspartate kinase 3): acts upstream of or within, TAS PMID:9207844
- ASP2 (aspartate aminotransferase 2): acts upstream of or within, IMP PMID:9611168 | involved in, ISS
- AK-HSDH II (aspartate kinase-homoserine dehydrogenase ii): acts upstream of or within, TAS PMID:8204822 | involved in, IEA
- CARAB-AK-LYS (Aspartate kinase family protein): acts upstream of or within, TAS PMID:9207844
- AK-HSDH I (aspartate kinase-homoserine dehydrogenase i): acts upstream of or within, TAS PMID:8204822 | involved in, IEA

Genes annotated directly: involved in, ISS (4):
ASP5 ASP4 ASP3 ASP1

Further genes annotated to more specific terms (2):
AO, QS
